Organism: Danio rerio
Source: Alliance of Genome Resources disease annotations
Evidence codes: IEA electronic annotation

Associated genes (86):
- apoa4a (apolipoprotein A4 a): marker via orthology, IEA based on APOA4 (Hsa)
- il1fma (interleukin-1 family member A): marker via orthology, IEA based on IL1RN (Hsa) | implicated via orthology, IEA based on IL1RN (Hsa)
- timd4 (T cell immunoglobulin and mucin domain containing 4): marker via orthology, IEA based on Havcr1 (Rno)
- pax2a (paired box 2a): marker via orthology, IEA based on PAX2 (Hsa)
- col6a3 (collagen, type VI, alpha 3): implicated via orthology, IEA based on COL6A3 (Hsa)
- mhc1zfa (major histocompatibility complex class I ZFA): marker via orthology, IEA based on AZGP1 (Hsa)
- mfn1b (mitofusin 1b): marker via orthology, IEA based on Mfn1 (Rno)
- agtr2 (angiotensin II receptor, type 2): implicated via orthology, IEA based on Agtr2 (Rno)
- dgat1b (diacylglycerol O-acyltransferase 1b): marker via orthology, IEA based on Dgat1 (Rno)
- fgf21 (fibroblast growth factor 21): marker via orthology, IEA based on FGF21 (Hsa)
- shha (sonic hedgehog signaling molecule a): marker via orthology, IEA based on Shh (Rno)
- akap12a (A-kinase anchoring protein 12a): implicated via orthology, IEA based on AKAP12 (Hsa)
- pth1a (parathyroid hormone 1a): marker via orthology, IEA based on Pth (Rno); IEA based on PTH (Hsa) | implicated via orthology, IEA based on PTH (Hsa), Pth (Rno)
- dgat2 (diacylglycerol O-acyltransferase 2): marker via orthology, IEA based on Dgat2 (Rno)
- hmgcrb (3-hydroxy-3-methylglutaryl-CoA reductase b): marker via orthology, IEA based on Hmgcr (Rno)
- apoa4b.3 (apolipoprotein A4 b, tandem duplicate 3): marker via orthology, IEA based on APOA4 (Hsa)
- mhc1zca (major histocompatibility complex class I ZCA): marker via orthology, IEA based on AZGP1 (Hsa)
- map3k7 (mitogen-activated protein kinase kinase kinase 7): marker via orthology, IEA based on Map3k7 (Rno)
- kl (klotho): marker via orthology, IEA based on Kl (Rno); IEA based on KL (Hsa)
- agtr1b (angiotensin II receptor, type 1b): implicated via orthology, IEA based on Agtr1a (Rno); IEA based on AGTR1 (Hsa)
- rnls (renalase, FAD-dependent amine oxidase): marker via orthology, IEA based on Rnls (Rno)
- myh9a (myosin, heavy chain 9a, non-muscle): implicated via orthology, IEA based on MYH9 (Hsa)
- mhc1zda (major histocompatibility complex class I ZDA): marker via orthology, IEA based on AZGP1 (Hsa)
- hmgcra (3-hydroxy-3-methylglutaryl-CoA reductase a): marker via orthology, IEA based on Hmgcr (Rno)
- insra (insulin receptor a): implicated via orthology, IEA based on Insr (Rno)
- hp (haptoglobin): marker via orthology, IEA based on Hp (Rno)
- nfe2l2a (nfe2 like bZIP transcription factor 2a): marker via orthology, IEA based on Nfe2l2 (Rno)
- nppa (natriuretic peptide A): marker via orthology, IEA based on NPPA (Hsa)
- mfn1a (mitofusin 1a): marker via orthology, IEA based on Mfn1 (Rno)
- slc19a1 (solute carrier family 19 member 1): marker via orthology, IEA based on Slc19a1 (Rno)
- slc34a1b (solute carrier family 34 member 1b): marker via orthology, IEA based on Slc34a1 (Rno) | implicated via orthology, IEA based on SLC34A1 (Hsa)
- postna (periostin, osteoblast specific factor a): marker via orthology, IEA based on POSTN (Hsa)
- mhc1zja (major histocompatibility complex class I ZJA): marker via orthology, IEA based on AZGP1 (Hsa)
- myh9b (myosin, heavy chain 9b, non-muscle): implicated via orthology, IEA based on MYH9 (Hsa)
- rbp4 (retinol binding protein 4, plasma): marker via orthology, IEA based on RBP4 (Hsa)
- wt1a (WT1 transcription factor a): marker via orthology, IEA based on WT1 (Hsa)
- gpx1b (glutathione peroxidase 1b): implicated via orthology, IEA based on GPX1 (Hsa)
- vcam1a (vascular cell adhesion molecule 1a): marker via orthology, IEA based on VCAM1 (Hsa)
- akap12b (A-kinase anchoring protein 12b): implicated via orthology, IEA based on AKAP12 (Hsa)
- dnm1l (dynamin 1L): marker via orthology, IEA based on Dnm1l (Rno)
- cpb2 (carboxypeptidase B2 (plasma)): implicated via orthology, IEA based on CPB2 (Hsa)
- slc9a3.1 (solute carrier family 9 member A3, tandem duplicate 1): implicated via orthology, IEA based on Slc9a3 (Rno)
- slc19a3b (solute carrier family 19 member 3b): marker via orthology, IEA based on Slc19a3 (Rno)
- pth1b (parathyroid hormone 1b): marker via orthology, IEA based on Pth (Rno); IEA based on PTH (Hsa) | implicated via orthology, IEA based on PTH (Hsa), Pth (Rno)
- mhc1zea (major histocompatibility complex class I ZEA): marker via orthology, IEA based on AZGP1 (Hsa)
- shhb (sonic hedgehog signaling molecule b): marker via orthology, IEA based on Shh (Rno)
- six2a (SIX homeobox 2a): marker via orthology, IEA based on SIX2 (Hsa)
- cbr1 (carbonyl reductase 1): marker via orthology, IEA based on Cbr1 (Rno)
- sall1a (spalt-like transcription factor 1a): marker via orthology, IEA based on SALL1 (Hsa)
- apoa4b.2 (apolipoprotein A4 b, tandem duplicate 2): marker via orthology, IEA based on APOA4 (Hsa)
- mhc1uma (major histocompatibility complex class I UMA): marker via orthology, IEA based on AZGP1 (Hsa)
- postnb (periostin, osteoblast specific factor b): marker via orthology, IEA based on POSTN (Hsa)
- apol1 (apolipoprotein L1): implicated via orthology, IEA based on APOL1 (Hsa)
- dgat1a (diacylglycerol O-acyltransferase 1a): marker via orthology, IEA based on Dgat1 (Rno)
- apold1b (apolipoprotein L domain containing 1b): implicated via orthology, IEA based on APOL1 (Hsa)
- pax2b (paired box 2b): marker via orthology, IEA based on PAX2 (Hsa)
- wt1b (WT1 transcription factor b): marker via orthology, IEA based on WT1 (Hsa)
- slc9a3.2 (solute carrier family 9 member A3, tandem duplicate 2): implicated via orthology, IEA based on Slc9a3 (Rno)
- opa1 (OPA1 mitochondrial dynamin like GTPase): marker via orthology, IEA based on Opa1 (Rno)
- vcam1b (vascular cell adhesion molecule 1b): marker via orthology, IEA based on VCAM1 (Hsa), Vcam1 (Rno)
- fgf23 (fibroblast growth factor 23): marker via orthology, IEA based on Fgf23 (Rno)
- mthfr (methylenetetrahydrofolate reductase (NAD(P)H)): implicated via orthology, IEA based on MTHFR (Hsa)
- six2b (SIX homeobox 2b): marker via orthology, IEA based on SIX2 (Hsa)
- pcsk2 (proprotein convertase subtilisin/kexin type 2): implicated via orthology, IEA based on Pcsk2 (Rno)
- insrb (insulin receptor b): implicated via orthology, IEA based on Insr (Rno)
- gpx1a (glutathione peroxidase 1a): implicated via orthology, IEA based on GPX1 (Hsa)
- rtn3 (reticulon 3): implicated via orthology, IEA based on Rtn3 (Mmu)
- agtr1a (angiotensin II receptor, type 1a): implicated via orthology, IEA based on AGTR1 (Hsa)
- sall1b (spalt-like transcription factor 1b): marker via orthology, IEA based on SALL1 (Hsa)
- tlr9 (toll-like receptor 9): implicated via orthology, IEA based on TLR9 (Hsa)
- nppb (natriuretic peptide B): marker via orthology, IEA based on NPPB (Hsa)
- nr4a1 (nuclear receptor subfamily 4, group A, member 1): implicated via orthology, IEA based on Nr4a1 (Rno)
- mhc1uba (major histocompatibility complex class I UBA): marker via orthology, IEA based on AZGP1 (Hsa), Azgp1 (Rno)
- lepr (leptin receptor): implicated via orthology, IEA based on Lepr (Rno)
- slc34a1a (solute carrier family 34 member 1a): implicated via orthology, IEA based on SLC34A1 (Hsa)
- apoa4b.1 (apolipoprotein A4 b, tandem duplicate 1): marker via orthology, IEA based on APOA4 (Hsa)
- vwf (von Willebrand factor): marker via orthology, IEA based on VWF (Hsa)
- mhc1zba (major histocompatibility complex class I ZBA): marker via orthology, IEA based on AZGP1 (Hsa)
- clu (clusterin): marker via orthology, IEA based on Clu (Rno)
- slc46a1 (solute carrier family 46 member 1): marker via orthology, IEA based on Slc46a1 (Rno)
- il1b (interleukin 1, beta): marker via orthology, IEA based on IL1B (Hsa) | implicated via orthology, IEA based on IL1B (Hsa), Il1b (Rno)
- ptger4a (prostaglandin E receptor 4 (subtype EP4) a): implicated via orthology, IEA based on Ptger4 (Rno)
- apold1a (apolipoprotein L domain containing 1a): implicated via orthology, IEA based on APOL1 (Hsa)
- xdh (xanthine dehydrogenase): implicated via orthology, IEA based on XDH (Hsa)
- ptger2a (prostaglandin E receptor 2a (subtype EP2)): implicated via orthology, IEA based on Ptger2 (Rno)
- tert (telomerase reverse transcriptase): implicated via orthology, IEA based on Tert (Rno)

Further genes annotated to more specific terms (150):
insig2, pparg, itga8, zmiz1b, cd40, cyp3a65, slc22a2, ngfa, edn1, ccr11.1, cyp3c1, zgc:103601, gstt1b, lepa, csf1a, mtor, fabp2, fn1b, cd40lg, abca1a, lepb, srebf2, si:dkey-78a14.4, adipor2, adipor1b,
tlr2, gstt1a, nr3c1, lpla, nphs1, ghrl, lcat, ccl35.2, icam3, drd2b, cyp3c3, apoea, cyp1a, cd2ap, lrp2a, hbl4, hamp, apoa1a, keap1b, pla2g7, adipoqb, tnfrsf1b, si:ch73-208g10.1, serpine1, gtpbp4,
zmiz1a, bglapl, il20, ccl35.1, adipor1a, abcc3, ccl38.6, fabp1b.1, crp7, becn1, col1a1b, sele, mmp30, abcc2, bglap, crp5, fgb, f5, bcl2a, cfb, mpx, fn1a, abcg1, cyp2y3, lipca,
fabp1a, arg2, pgfa, drd2a, adrb2b, drd1b, csf1b, hbl2, apoa1b, nppc, epx, cpt1aa, cat, gckr, adrb2a, itgb3a, enpp1, ace, hbl1, thbd, adipoqa, tnfrsf1a, crp6, tnfrsf11b, gstm.1,
gsr, col1a1a, scaf1, col4a3, plaub, ngfb, rela, bfb, apcs, mmp2, tgfb1a, cyba, soat2, si:dkey-78a14.5, apoc2, epor, plaua, scap, c6.1, ddc, bnip3, mbl2, cd28, bdkrb1, cybb,
gstm.2, nos1, itgb3b, si:zfos-411a11.2, tnfa, scarb1, chga, crp3, glo1, col4a4, crp4, zgc:101040, cyp3c4, cfbl, ccl38.1, tnfb, slc9a5, cxcr2, tlr4ba, ucp2, casr, apoeb, acat1, si:rp71-1f1.5, lpin1b

Disease: chronic kidney disease
A kidney failure that is characterized by the gradual loss of kidney function, present for a minimum of 3 months. CKD is classified based on cause, glomerular filtration rate (GFR) category (G2-G5), and albuminuria category (A1-A3).
Identifier: DOID:784
Synonyms: chronic kidney diseases; chronic kidney insufficiencies; chronic kidney insufficiency; chronic renal disease; chronic renal diseases; chronic renal failure
Parent terms: is a kidney failure
Child terms with annotated genes: end stage renal disease (168)
